Organism: Danio rerio
Source: Gene Ontology annotations
Aspect: molecular function
Evidence codes: IBA biological aspect of ancestor; IEA electronic annotation; ISS sequence or structural similarity

Genes annotated directly (4):
- drd2l: enables, ISS PMID:15188433
- drd3: enables, IBA; IEA
- drd4-rs: enables, IEA
- drd4a: enables, IBA

GO term: dopamine neurotransmitter receptor activity, coupled via Gi/Go
Combining with the neurotransmitter dopamine and activating adenylate cyclase via coupling to Gi/Go to initiate a change in cell activity.
Identifier: GO:0001591
Parent terms: is a dopamine neurotransmitter receptor activity
